Organism: Drosophila melanogaster
Source: Gene Ontology annotations
Aspect: molecular function
Evidence codes: IBA biological aspect of ancestor

Genes annotated directly (1):
- Xpc (Xeroderma pigmentosum, complementation group C): enables, IBA

Further genes annotated to more specific terms (8):
spel1, spn-A, Rad51D, spn-B, Mlh1, Pms2, spn-D, Msh6

GO term: DNA damage sensor activity
A molecule that recognises toxic DNA structures, for example, double-strand breaks or collapsed replication forks, and initiates a signaling response.
Identifier: GO:0140612
Synonyms: DNA damage sensing activity
Parent terms: is a molecular sensor activity
Child terms with annotated genes: ATP-dependent DNA damage sensor activity (8)
